Organism: Homo sapiens
Source: Orphanet rare diseases and associated genes

Associated genes (1):
- NR3C1 (nuclear receptor subfamily 3 group C member 1): disease-causing germline mutation(s), PMID:23076843 PMID:19933394

Disease: Generalized glucocorticoid resistance syndrome
A rare, adrenogenital syndrome characterized by generalized, partial tissue insensitivity to glucocorticoids leading to variable phenotype, including asymptomatic individuals with only biochemical alterations or patients with ambiguous genitalia at birth in females, hypertension, acne, hirsutism, precocious puberty, male-pattern hair loss, anxiety and depression in both sexes, menstrual irregularities in women, and oligospermia in men.
Identifier: ORPHA:786
Parent terms: is a 46,XX difference of sex development induced by fetal androgens excess; is a Adrenogenital syndrome
